presumptive rhombomere 2
Danio rerio, FishEnrichr library Anatomy GeneRIF Predicted zscore

Set type: genes predicted for the term from their co-expression with genes already linked to it

Genes (46):
alcamb, boc, cdh2, cdx4, cemip2, crabp2a, dla, dld, dlx3b, dlx5a, fgf3, fgf4, foxc1a, frem1b, gbx2, gli2a, gli2b, gpc4, gsc, her8a, hes3, hoxb1a, hoxd4a, ism1, lamb1a,
mdka, meox1, msgn1, neurog1, nkx2.7, nrarpa, olig4, pcdh18b, rax, rpl36, sae1, sec31a, selenon, smo, sox2, sox32, vangl2, wls, wnt5b, wnt8-2, yap1
